Organism: Homo sapiens
Source: Harmonizome dataset GO Biological Process Annotations 2015
Set type: biological process

Genes (50):
CUL7 HAS2 EFNA1 HNRNPAB ADAM15 OLFM1 RTN4 LEF1 TGFBR3 HMGA2 RFLNB CTNNB1 FOXF2 MSX2 LRP6 S100A4 WNT5A TRIM28 NOTCH1 SNAI2 FGFR2 HEYL FGF8 RBPJ TGFBR1
LOXL3 BMP2 MSX1 NFATC1 WNT2 AMELX TGFB1 LIMS1 EOMES SMAD4 SOX9 HIF1A GSK3B SNAI1 FLNA HGF BMP7 HEY2 HEY1 NOG LOXL2 WNT16 TGFB2 EPB41L5 WNT4

Set: epithelial to mesenchymal transition
A transition where an epithelial cell loses apical/basolateral polarity, severs intercellular adhesive junctions, degrades basement membrane components and becomes a migratory mesenchymal cell. (Gene Ontology, GO_0001837)
Link: http://amigo.geneontology.org/amigo/term/GO:0001837
